Relations of Homo sapiens PLEKHA4 in MSigDB transcription factor motif sets, through Pathway Commons

PLEKHA4 has its expression controlled by MYOD1; MYOG; PAX4; REPIN1.